Gene list: Monkeypox virus BTB domain of kelch-like protein
Species: Homo sapiens
Database: Enrichr library Virus-Host PPI P-HIPSTer 2020
Set type: human proteins that interact, or are predicted to interact, with a virus or viral protein
Resource: http://phipster.org/

Genes (24):
- APP (amyloid beta precursor protein)
- BAG3 (BAG cochaperone 3)
- CALM1 (calmodulin 1)
- CDK2 (cyclin dependent kinase 2)
- CTNNB1 (catenin beta 1)
- CUL1 (cullin 1)
- EP300 (EP300 lysine acetyltransferase)
- ESR1 (estrogen receptor 1)
- EZR (ezrin)
- GRB2 (growth factor receptor bound protein 2)
- HSPA4 (heat shock protein family A (Hsp70) member 4)
- HSPA5 (heat shock protein family A (Hsp70) member 5)
- HSPA8 (heat shock protein family A (Hsp70) member 8)
- MSN (moesin)
- NPM1 (nucleophosmin 1)
- PSMD1 (proteasome 26S subunit, non-ATPase 1)
- PXN (paxillin)
- SRC (SRC proto-oncogene, non-receptor tyrosine kinase)
- STAT1 (signal transducer and activator of transcription 1)
- STAT3 (signal transducer and activator of transcription 3)
- UBC (ubiquitin C)
- VARS1 (valyl-tRNA synthetase 1)
- YWHAE (tyrosine 3-monooxygenase/tryptophan 5-monooxygenase activation protein epsilon)
- YWHAZ (tyrosine 3-monooxygenase/tryptophan 5-monooxygenase activation protein zeta)
